Gene list: persistent bleeding after trauma
Species: Homo sapiens
Database: Harmonizome dataset HPO Gene-Disease Associations
Link: http://compbio.charite.de/hpoweb/showterm?id=HP:0001934
Set type: phenotype
Association: gene-phenotype associations by mapping disease genes to disease phenotypes
Measurement: association by data aggregation

Genes (7):
- F8 (coagulation factor VIII)
- F9 (coagulation factor IX)
- GATA1 (GATA binding protein 1)
- MCFD2 (multiple coagulation factor deficiency 2, ER cargo receptor complex subunit)
- P2RY12 (purinergic receptor P2Y12)
- SERPINF2 (serpin family F member 2)
- VWF (von Willebrand factor)
